# vault of skull

Organism: Mus musculus
Source: Alliance of Genome Resources curated wild-type expression
Aspect: anatomical structure

Genes expressed here (169):
- 9630041A04Rik: (TS23, RNA in situ) PMID:21267068
- Acot6: (TS23, RNA in situ) PMID:21267068
- Acsbg1: (TS23, RNA in situ) PMID:21267068
- Actrt2: (TS23, RNA in situ) PMID:21267068
- Adam12: (TS23, RNA in situ) PMID:21267068
- Adk: (TS23, RNA in situ) PMID:21267068
- Adrm1 (adhesion regulating molecule 1 26S proteasome ubiquitin receptor): (TS23, RNA in situ) PMID:21267068
- Aebp1 (AE binding protein 1): (TS23, immunohistochemistry) PMID:11438679; (TS24, immunohistochemistry) PMID:15749083
- Angptl2: (TS23, RNA in situ) PMID:21267068
- Ankrd11: (TS22, immunohistochemistry) PMID:33996804
- Aprt: (TS23, RNA in situ) PMID:21267068
- Aqp1: (TS23, RNA in situ) PMID:21267068
- Atp6v0a2: (TS23, RNA in situ) PMID:21267068
- Atp8b2: (TS23, RNA in situ) PMID:21267068
- Bcl11b: (TS22, immunohistochemistry) PMID:25511173; (TS24, immunohistochemistry) PMID:25511173; 1 more
- Bmp4: (TS23, RNA in situ) PMID:10467942
- Bmp7: (TS23, RNA in situ) PMID:10467942
- C1qtnf2: (TS23, RNA in situ) PMID:21267068
- Cadps2: (TS23, RNA in situ) PMID:21267068
- Ccdc60 (coiled-coil domain containing 60): (TS23, RNA in situ) PMID:21267068
- Ccn2: (TS23, RNA in situ) PMID:21267068
- Ccn4: (TS23, RNA in situ) PMID:21267068
- Cdkn3: (TS23, RNA in situ) PMID:21267068
- Cebpz: (TS23, RNA in situ) PMID:21267068
- Cenps: (TS23, RNA in situ) PMID:21267068
- Cgref1: (TS23, RNA in situ) PMID:21267068
- Cit: (TS23, RNA in situ) PMID:21267068
- Clint1: (TS23, RNA in situ) PMID:21267068
- Col10a1: (TS28, RT-PCR) PMID:26134413; (TS27, RT-PCR) PMID:26134413
- Col19a1 (collagen, type XIX, alpha 1): (TS23, RNA in situ) PMID:21267068
- Col1a1 (collagen, type I, alpha 1): (TS22, RNA in situ) PMID:1879363; (TS24, RNA in situ) PMID:11934855
- Col24a1: (TS23, RNA in situ) PMID:12874293
- Col2a1: (TS22, RNA in situ) PMID:1879363
- Col4a6: (TS23, RNA in situ) PMID:21267068
- Col8a1: (TS23, RNA in situ) PMID:21267068
- Col9a1: (TS23, RNA in situ) PMID:21267068
- Colec12: (TS23, RNA in situ) PMID:21267068
- Copb1: (TS23, RNA in situ) PMID:21267068
- Crispld1: (TS23, RNA in situ) PMID:21267068
- Cspg4: (TS23, RNA in situ) PMID:21267068
- Csrp2: (TS23, RNA in situ) PMID:21267068
- Cthrc1: (TS23, RNA in situ) PMID:21267068; (TS22, RNA in situ) PMID:16678498
- Cyp3a11: (TS23, RNA in situ) PMID:21267068
- Dad1: (TS23, RNA in situ) PMID:21267068
- E330013P04Rik: (TS23, RNA in situ) PMID:21267068
- Ebi3: (TS23, RNA in situ) PMID:21267068
- Ecm1: (TS24, northern) PMID:7608209
- Eeig1: (TS23, RNA in situ) PMID:21267068
- Eln: (TS23, RNA in situ) PMID:21267068
- Emp3: (TS23, RNA in situ) PMID:21267068
- Erg (ETS transcription factor): (TS21, RNA in situ) PMID:10704859
- Ets2 (Ets proto-oncogene 2, transcription factor): (TS23, RNA in situ) PMID:21267068
- Fam110d: (TS23, RNA in situ) PMID:21267068
- Fat3: (TS23, RNA in situ) PMID:21267068
- Fbln2 (fibulin 2): (TS23, RNA in situ) PMID:21267068
- Fgf18: (TS25, RNA in situ) PMID:11900978; (TS24, RNA in situ) PMID:11900978
- Fgf20: (TS25, RNA in situ) PMID:11900978
- Fgf9: (TS25, RNA in situ) PMID:11900978
- Fgfr1: (TS24, RT-PCR) PMID:27756203
- Fgfr2: (TS22, RNA in situ) PMID:8393815; (TS24, RNA in situ) PMID:12606286
- Fgfr3: (TS24, RNA in situ) PMID:10572038
- Fkbp9: (TS23, RNA in situ) PMID:21267068
- Fmod: (TS23, RNA in situ) PMID:21267068
- Gaa: (TS23, RNA in situ) PMID:21267068
- Gdf6 (growth differentiation factor 6): (TS24, RNA in situ) PMID:12606286
- Gnpnat1: (TS24, RNA in situ) PMID:10777580
- Gpc1: (TS23, RNA in situ) PMID:21267068
- Gpld1: (TS23, immunohistochemistry) PMID:15946906
- Gpr153: (TS23, RNA in situ) PMID:21267068
- Gpr19: (TS23, RNA in situ) PMID:21267068
- Gsk3a: (TS23, knock-in reporter) PMID:23185619
- Gsk3b: (TS23, knock-in reporter) PMID:23185619
- Gtf2ird1: (TS22, immunohistochemistry) PMID:12971990; (TS23, immunohistochemistry) PMID:12971990; 1 more
- Hpse: (TS23, RNA in situ) PMID:21267068
- Igf1 (insulin-like growth factor 1): (TS28, RT-PCR) PMID:26134413
- Igf1r: (TS28, RT-PCR) PMID:26134413; (TS27, RT-PCR) PMID:26134413
- Igf2: (TS26, northern) PMID:8398118
- Igf2os (insulin-like growth factor 2, opposite strand): (TS26, northern) PMID:8398118
- Ing4: (TS23, RNA in situ) PMID:21267068
- Itpr3: (TS23, RNA in situ) PMID:21267068
- Kcnmb1: (TS23, RNA in situ) PMID:21267068
- Kdelr3: (TS23, RNA in situ) PMID:21267068
- Klf9: (TS27, RT-PCR) PMID:26134413; (TS28, RT-PCR) PMID:26134413
- Krt27: (TS23, RNA in situ) PMID:21267068
- Lmx1b: (TS21, RNA in situ) PMID:9664684
- Lrrcc1: (TS23, RNA in situ) PMID:21267068
- Lum: (TS23, immunohistochemistry) PMID:12128073
- Lypd10: (TS23, RNA in situ) PMID:21267068
- Mdfi: (TS23, RNA in situ) PMID:21267068
- Mef2c: (TS23, RNA in situ) PMID:21267068
- Meox2: (TS23, RNA in situ) PMID:21267068
- Mia: (TS23, RNA in situ) PMID:21267068
- Mir140: (TS25, RNA in situ) PMID:16828749
- Mir697 (microRNA 697): (TS23, RNA in situ) PMID:21267068
- Mki67 (antigen identified by monoclonal antibody Ki 67): (TS24, immunohistochemistry) PMID:25511173; (TS22, immunohistochemistry) PMID:25511173
- Mospd2: (TS23, RNA in situ) PMID:21267068
- Msrb3: (TS23, RNA in situ) PMID:21267068
- Msx2: (TS23, RNA in situ) PMID:10467942
- Mvk: (TS23, RNA in situ) PMID:21267068
- Nans: (TS23, RNA in situ) PMID:21267068
- Nexmif: (TS23, RNA in situ) PMID:21267068
- Noa1: (TS23, RNA in situ) PMID:21267068
- Nog: (TS24, immunohistochemistry) PMID:27756203
- Npnt: (TS23, RNA in situ) PMID:21267068
- Npy: (TS28, RT-PCR) PMID:26134413; (TS27, RT-PCR) PMID:26134413
- Nt5dc2 (5'-nucleotidase domain containing 2): (TS23, RNA in situ) PMID:21267068
- P3h1: (TS23, RNA in situ) PMID:21267068
- Papss2: (TS23, RNA in situ) PMID:21267068
- Pcsk6: (TS23, RNA in situ) PMID:21267068
- Pde1b: (TS23, RNA in situ) PMID:21267068
- Peli2 (pellino 2): (TS23, RNA in situ) PMID:21267068
- Pik3c3: (TS23, RNA in situ) PMID:21267068
- Plcg2: (TS23, RNA in situ) PMID:21267068
- Pop4: (TS23, RNA in situ) PMID:21267068
- Pth1r (parathyroid hormone 1 receptor): (TS23, RNA in situ) PMID:21267068
- Qki: (TS23, RNA in situ) PMID:21267068
- Rab3c: (TS26, RNA in situ) PMID:11573517; (TS23, RNA in situ) PMID:11573517
- Rcn2: (TS23, RNA in situ) PMID:21267068
- Rgs7: (TS23, RNA in situ) PMID:21267068
- Ribc2: (TS23, RNA in situ) PMID:21267068
- Rnf144b: (TS23, RNA in situ) PMID:21267068
- Runx2: (TS24, immunohistochemistry) PMID:27756203; (TS23, RNA in situ) PMID:21267068
- Satb2: (TS26, immunohistochemistry) PMID:25511173; (TS22, immunohistochemistry) PMID:25511173
- Scd3: (TS23, RNA in situ) PMID:21267068
- Scn5a: (TS23, RNA in situ) PMID:21267068
- Scube3: (TS22, RNA in situ) PMID:17258941
- Shc2: (TS23, RNA in situ) PMID:21267068
- Six2: (TS20, RNA in situ) PMID:34878091
- Slc35e1: (TS23, RNA in situ) PMID:21267068
- Slc8a3: (TS23, RNA in situ) PMID:21267068
- Snorc: (TS26, RNA in situ) PMID:21624478
- Sox9: (TS27, RT-PCR) PMID:26134413; (TS28, RT-PCR) PMID:26134413
- Sp7: (TS20, immunohistochemistry) PMID:34878091
- Spmip6: (TS23, RNA in situ) PMID:21267068
- Spp1: (TS23, RNA in situ) PMID:9310332
- Ssr1 (signal sequence receptor, alpha): (TS23, RNA in situ) PMID:21267068
- Stard3nl: (TS23, RNA in situ) PMID:21267068
- Steap3: (TS23, RNA in situ) PMID:21267068
- Stk32b: (TS23, RNA in situ) PMID:21267068
- Sult1c2: (TS23, RNA in situ) PMID:21267068
- Synpo (synaptopodin): (TS23, RNA in situ) PMID:21267068
- Tbx18: (TS23, RNA in situ) PMID:21267068
- Tcam1: (TS23, RNA in situ) PMID:21267068
- Tcf25: (TS23, RNA in situ) PMID:21267068
- Tgfbi: (TS22, RNA in situ) PMID:10913330; (TS23, RNA in situ) PMID:21267068
- Tmc1: (TS23, RNA in situ) PMID:21267068
- Tmem50b: (TS23, RNA in situ) PMID:21267068
- Tnc: (TS23, RNA in situ) PMID:21267068
- Tnfaip1: (TS23, RNA in situ) PMID:21267068
- Tnfsf4: (TS23, RNA in situ) PMID:21267068
- Tnmd: (TS23, RNA in situ) PMID:21267068
- Tox: (TS23, RNA in situ) PMID:21267068
- Trip10: (TS23, RNA in situ) PMID:21267068
- Tsga10ip: (TS23, RNA in situ) PMID:21267068
- Ttr: (TS28, RT-PCR) PMID:26134413; (TS27, RT-PCR) PMID:26134413
- Tut7: (TS23, RNA in situ) PMID:21267068
- Twist1: (TS21, immunohistochemistry) PMID:23261931
- U2af1 (U2 small nuclear ribonucleoprotein auxiliary factor (U2AF) 1): (TS23, RNA in situ) PMID:21267068
- Unc5c: (TS23, RNA in situ) PMID:21267068
- Upk2 (uroplakin 2): (TS23, RNA in situ) PMID:21267068
- Vegfa: (TS21, knock-in reporter) PMID:11934855; (TS22, knock-in reporter) PMID:11934855
- Vps37b: (TS23, RNA in situ) PMID:21267068
- Wdr5: (TS26, northern) PMID:11551928; (TS23, immunohistochemistry) PMID:11551928
- Wwp2: (TS23, RNA in situ) PMID:21267068
- Zc3h18: (TS23, RNA in situ) PMID:21267068
- Zc3h7a: (TS23, RNA in situ) PMID:21267068
- Zcchc3: (TS23, RNA in situ) PMID:21267068
- Zfhx3: (TS23, RNA in situ) PMID:21267068
- Zfp469: (TS23, RNA in situ) PMID:21267068

Further genes annotated to more specific terms (89):
- Mir370 (microRNA 370)
- Me2 (malic enzyme 2, NAD(+)-dependent, mitochondrial)
- Fgf12 (fibroblast growth factor 12)
- Kazald1 (Kazal-type serine peptidase inhibitor domain 1)
- Ifitm5 (interferon induced transmembrane protein 5)
- Ltv1 (LTV1 ribosome biogenesis factor)
- Adgre1 (adhesion G protein-coupled receptor E1)
- Tnn (tenascin N)
- Abce1 (ATP-binding cassette, sub-family E member 1)
- Tnfrsf19 (tumor necrosis factor receptor superfamily, member 19)
- Smoc1 (SPARC related modular calcium binding 1)
- Foxc1 (forkhead box C1)
- Eya1 (EYA transcriptional coactivator and phosphatase 1)
- Bglap (bone gamma carboxyglutamate protein)
- Msx1 (msh homeobox 1)
- Gli1 (GLI-Kruppel family member GLI1)
- Sgms2 (sphingomyelin synthase 2)
- Efna2 (ephrin A2)
- Pcolce2 (procollagen C-endopeptidase enhancer 2)
- Itgal (integrin alpha L)
- Ephb2 (Eph receptor B2)
- Lim2 (lens intrinsic membrane protein 2)
- Mup2 (major urinary protein 2)
- Mir673 (microRNA 673)
- Tbrg1 (transforming growth factor beta regulated gene 1)
- Matn4 (matrilin 4)
- Bglap2 (bone gamma-carboxyglutamate protein 2)
- Alpl (alkaline phosphatase, liver/bone/kidney)
- Nat10 (N-acetyltransferase 10)
- Itm2a (integral membrane protein 2A)
- Cdh2 (cadherin 2)
- Mir434 (microRNA 434)
- Aimp1 (aminoacyl tRNA synthetase complex-interacting multifunctional protein 1)
- Ceacam1 (CEA cell adhesion molecule 1)
- Sost (sclerostin)
- Wnt9a (WNT family member 9A)
- Mir1247 (microRNA 1247)
- Mir431 (microRNA 431)
- Runx1 (runt related transcription factor 1)
- Fancc (Fanconi anemia, complementation group C)
- Smad1 (SMAD family member 1)
- Fgf15 (fibroblast growth factor 15)
- Mir3059 (microRNA 3059)
- Top2a (topoisomerase (DNA) II alpha)
- Cadm1 (cell adhesion molecule 1)
- Gli2 (GLI-Kruppel family member GLI2)
- Gli3 (GLI-Kruppel family member GLI3)
- Ucma (upper zone of growth plate and cartilage matrix associated)
- Uqcr10 (ubiquinol-cytochrome c reductase, complex III subunit X)
- Dlk1 (delta like non-canonical Notch ligand 1)
- Smad5 (SMAD family member 5)
- Kmt2d (lysine (K)-specific methyltransferase 2D)
- Myc (Myc proto-oncogene, bHLH transcription factor)
- Spire2 (spire type actin nucleation factor 2)
- Creb3l1 (cAMP responsive element binding protein 3-like 1)
- Ptk2 (PTK2 protein tyrosine kinase 2)
- Mir92-2 (microRNA 92-2)
- Tcf12 (transcription factor 12)
- Eif2b1 (eukaryotic translation initiation factor 2B, subunit alpha)
- Mc1r (melanocortin 1 receptor)
- Hdac5 (histone deacetylase 5)
- Dnaaf2 (dynein, axonemal assembly factor 2)
- Jkamp (JNK1/MAPK8-associated membrane protein)
- Grem1 (gremlin 1, DAN family BMP antagonist)
- Plekha2 (pleckstrin homology domain containing A2)
- Zic1 (zinc finger protein of the cerebellum 1)
- Fgf2 (fibroblast growth factor 2)
- Arf4 (ARF GTPase 4)
- Arfgap1 (ARF GTPase activating protein 1)
- Mir346 (microRNA 346)
- Mir153 (microRNA 153)
- Sparc (secreted acidic cysteine rich glycoprotein)
- Penk (preproenkephalin)
- Clec3a (C-type lectin domain family 3, member a)
- Ihh (Indian hedgehog)
- Mmp13 (matrix metallopeptidase 13)
- Mir92-1 (microRNA 92-1)
- Dlx5 (distal-less homeobox 5)
- Bmp2 (bone morphogenetic protein 2)
- Wdr11 (WD repeat domain 11)
- Frem1 (Fras1 related extracellular matrix protein 1)
- Mir3062 (microRNA 3062)
- Ank (progressive ankylosis)
- Smad9 (SMAD family member 9)
- Stc1 (stanniocalcin 1)
- Ibsp (integrin binding sialoprotein)
- Phospho1 (phosphatase, orphan 1)
- Panx3 (pannexin 3)
- Ptch1 (patched 1)

Identifier: EMAPA:18016
Parent terms: part of cranium
Child terms with annotated genes: frontal bone primordium (73); inter-parietal bone primordium (21); parietal bone primordium (20); parietal bone (64); frontal bone (47); inter-parietal bone (5); occipital bone (4)
